Organism: Mus musculus (genes given as human orthologs)
Source: Harmonizome dataset MPO Gene-Phenotype Associations
Set type: phenotype
Association: gene-phenotype associations from phenotyping studies of knockout mice
Measurement: association by various assays depending on phenotype

Genes (691):
A2M, A4GNT, ABCC4, ABL1, ACAN, ACVR2A, ADA, ADAM17, ADAMTS6, ADGRA2, AEBP1, AEBP2, AGPAT2, AGR2, AGTR2, AHR, AIRE, ALPL, ANGPT2, ANGPTL4, ANP32B, ANXA1, AP2B1, APAF1, APC,
AQP12A, AR, ARAF, ARID5B, ASPH, ASXL1, ATF4, ATG14, ATG16L1, ATP2A2, ATP4A, ATP4B, AXIN1, B3GNT6, B4GALT1, B9D1, BARX1, BCAM, BCL2, BCR, BDNF, BHLHA15, BICC1, BMP1, BMP4,
BMP5, BMP7, BNC2, BPNT2, BRAF, BRCA1, BSCL2, C3, C4A, CA2, CA9, CACNA1S, CAPN6, CASK, CASP3, CBFA2T2, CBX2, CC2D2A, CCDC39, CCKBR, CCN2, CCNE1, CCNG1, CCR7, CD36,
CDKN1C, CDON, CDX2, CEACAM1, CELSR3, CFC1, CFTR, CGN, CHD7, CHRD, CHRNA3, CHUK, CITED2, CKAP5, CLCN3, CLDN15, CLDN18, CLEC7A, COL11A1, COL19A1, COL1A1, COL2A1, COL3A1, COL4A4, COL7A1,
CPLANE1, CRAMP1, CRB2, CRB3, CREB3L2, CREBBP, CRK, CSRNP1, CTNNB1, CTNNBIP1, CTSD, CX3CR1, CYBA, CYBB, CYLD, CYP26A1, CYP51A1, CYS1, DACT1, DAW1, DCHS1, DCN, DHCR7, DHH, DHRS3,
DHRS7B, DLG1, DLX1, DLX2, DLX5, DLX6, DMD, DNAAF2, DNAAF4, DNAH11, DNAH5, DNM2, DPH1, DSG3, DST, DYNC2H1, E2F1, E2F4, ECE1, EDA, EDAR, EDN1, EDN3, EDNRA, EDNRB,
EFEMP1, EFNA5, EFNB1, EFNB2, EGFR, EIF2AK3, ELF3, ENPP7, EP300, EPB41L5, EPCAM, EPHB2, ERBB3, ERCC5, ERRFI1, ESR2, EYA1, EYA4, EZR, FADS2, FAM20B, FAM20C, FAS, FASLG, FAT4,
FBXL5, FBXO11, FEN1, FENDRR, FERMT1, FFAR2, FGF10, FGF18, FGF9, FGFR1, FGFR2, FGFR3, FHIT, FIGN, FKBP4, FLNA, FLT4, FOLR1, FOXA2, FOXC1, FOXC2, FOXE1, FOXF1, FOXF2, FOXJ1,
FOXL1, FOXP3, FOXP4, FPR2, FRAS1, FREM1, FST, FURIN, FUT7, FUZ, FZD2, FZD4, GAB1, GABRB3, GAD1, GALNT3, GAST, GATA4, GATA5, GBX2, GCNT3, GCNT4, GDF1, GDF11, GDNF,
GFRA1, GFRA2, GFUS, GIMAP1-GIMAP5, GLCE, GLG1, GLI2, GLI3, GNAI2, GNPTAB, GNRH1, GNRHR, GPC3, GPR39, GPX1, GPX7, GRB2, GRHL3, GSC, GSK3B, GUCA2A, GUCY1B1, HAND2, HDAC2, HEPH,
HES1, HGS, HHAT, HHIP, HIC1, HLX, HNF1A, HOXA10, HOXA13, HOXA2, HOXA3, HOXC13, HOXC4, HOXD12, HOXD13, HPRT1, HR, HRH2, HS2ST1, HSD11B2, HSPG2, HTR2A, ICOS, ID2, IFT122,
IFT140, IFT172, IFT25, IFT27, IFT88, IGF2BP1, IGHM, IHH, IL10, IL10RB, IL13, IL17RE, IL2, IL22, IL25, IL2RG, IL4, IL4R, IL5, IL6ST, IL9, INHA, INHBA, INPP5D, INPP5E,
INSM1, INVS, IP6K2, IQGAP1, IRAG1, IREB2, IRF6, ISL1, ITGAV, ITGB4, ITGB8, ITPKB, JAG2, JAK3, JAM3, JMJD6, KAT6A, KCNE2, KCNJ2, KCNN4, KCNQ1, KDF1, KEAP1, KIF26A, KIF7,
KISS1, KISS1R, KIT, KITLG, KL, KLF4, KLF5, KRAS, KRT14, KRT16, KRT4, KRT5, KRT6B, KRT8, LAMA3, LAMA5, LAMB3, LAMC2, LARGE1, LASP1, LDB1, LEFTY2, LEP, LEPR, LGR5,
LHCGR, LHFPL2, LHX8, LIPA, LMNA, LOXL1, LRP2, LRP6, LTB, LTBP4, LUZP1, MAD2L2, MAN2B1, MAN2C1, MANBA, MAP1LC3B, MAP3K14, MAP3K8, MAPK7, MARK2, MARVELD2, MBD4, MCM2, MCM4, MCOLN1,
MEGF8, MEN1, MEOX2, MERTK, MET, MGAT2, MIDN, MIXL1, MKS1, MMP14, MMP7, MMP9, MMUT, MN1, MNT, MNX1, MSH2, MSX1, MUC19, MUC2, MUC5AC, MYC, MYCN, MYD88, MYH11,
MYO1A, NABP2, NCF1, NCKAP1, NCOA6, NEUROD1, NEUROG3, NFIL3, NFIX, NFKB1, NFKB2, NGFR, NHERF1, NHLH2, NKX2-1, NKX2-3, NKX3-1, NKX3-2, NKX6-3, NLRP6, NODAL, NOG, NOS1, NPR2, NPRL3,
NR1H4, NR5A2, NR6A1, NRIP1, NSD2, NUAK2, OCA2, OCLN, ODAD2, OSR2, OTX2, OVOL2, PAK1IP1, PAPSS2, PAX3, PAX6, PAX7, PAX9, PBX1, PC, PCSK5, PCSK6, PDGFA, PDGFC, PDGFRA,
PDS5A, PDS5B, PDX1, PELI1, PER2, PEX5, PGAP1, PGLYRP1, PGLYRP2, PGLYRP3, PGLYRP4, PGM3, PHC1, PIGR, PIK3CD, PIP, PITPNA, PITX1, PITX2, PKD1, PKD1L1, PKD2, PKDCC, PKHD1, PLAGL2,
PLAU, PLG, PLXND1, PNN, PODXL, POLB, POLG, POMGNT1, PPARD, PPARGC1A, PPT2, PRDM16, PRICKLE1, PRKAR1A, PRKDC, PRKG1, PROX1, PRRX1, PTCH1, PTEN, PTGS1, PTGS2, PTH1R, PTHLH, PTK2,
PTK6, PTPN22, PXN, PYCARD, PYGO2, RAB25, RAB8A, RAD23B, RAG2, RAPGEF2, RASA1, RAX, RB1CC1, RC3H1, RDH10, RECQL4, REL, RELA, RET, RETNLB, RFNG, RHBDF1, RIPK4, ROBO1, ROR2,
RORC, RPH3AL, RPL38, RRM2B, RSPO2, RUNX1T1, RUNX2, RUNX3, RXRA, RYK, RYR1, SALL1, SALL3, SALL4, SATB2, SAV1, SC5D, SCHIP1, SDCCAG8, SEC23B, SERPINF1, SERPINI2, SESTD1, SFN, SGO1,
SGPL1, SHARPIN, SHH, SHOX2, SHROOM3, SIM2, SIRT1, SIX1, SKOR2, SLC12A2, SLC19A1, SLC22A4, SLC26A3, SLC26A9, SLC27A4, SLC32A1, SLC35D1, SLC39A5, SLC40A1, SLC4A2, SLC4A4, SLC51A, SLC5A1, SLC9A1, SLC9A2,
SLC9A3, SLC9A4, SLC9A8, SLIT2, SLIT3, SLMAP, SMAD1, SMAD2, SMAD3, SMAD4, SMAD5, SMAD7, SMARCAD1, SMOC1, SMTN, SNAI2, SNX27, SOAT2, SOCS2, SOS1, SOSTDC1, SOX10, SOX11, SOX17, SOX2,
SOX4, SOX5, SOX9, SP8, SPDEF, SPIB, SPINK1, SPRY2, SPTBN1, SST, ST14, STAT1, STK11, STX2, SUFU, SULF2, SUMO1, SYTL1, SYTL2, TAPT1, TBC1D32, TBX1, TBX10, TBX2, TBX22,
TBX3, TBX6, TBXT, TCF7L1, TCF7L2, TCOF1, TCTN2, TDP2, TERC, TERT, TES, TFCP2L1, TFF1, TFF2, TFF3, TGFB1, TGFB2, TGFB3, THBS1, THRA, TIE1, TIPARP, TK1, TLR2, TLR4,
TLX2, TMEM107, TMEM67, TMPO, TNIP1, TNS2, TNS3, TOP3B, TOX, TP53, TP53INP1, TP63, TP73, TRAF3IP2, TRIM50, TRPS1, TSHZ1, TTC7A, TWIST1, TWSG1, TXNIP, VAMP8, VANGL2, VAX1, VCL,
VDR, VEGFA, VIPR1, VSIG1, WAS, WASF1, WDPCP, WDR19, WDR35, WNT3A, WNT5A, WNT9B, YIPF6, ZEB1, ZIC2, ZIC3

Gene set: abnormal digestive system morphology
any structural anomaly of the system dedicated to the mechanical, chemical, and enzymatic processing of food (Mammalian Phenotype Ontology, MP_0000462)
Link: http://www.informatics.jax.org/searches/Phat.cgi?id=MP:0000462
